Organism: Homo sapiens
Source: Human Phenotype Ontology gene annotations

Genes with this phenotype in their diseases (4):
- NRL (neural retina leucine zipper): enhanced S-cone syndrome 2 (OMIM:621371, 2/2)
- CEP83 (centrosomal protein 83): nephronophthisis 18 (OMIM:615862, 1/6)
- C2CD3 (C2 domain containing 3 centriole elongation regulator): orofaciodigital syndrome type 14 (OMIM:615948)
- RLBP1 (retinaldehyde binding protein 1): Bothnia retinal dystrophy (ORPHA:85128, frequent)

Phenotype: Retinitis
Inflammation of the retina of the eye.
Identifier: HP:0032118
Parent terms: is a Abnormal retinal morphology
